Organism: Homo sapiens
Source: Harmonizome dataset HMDB Metabolites of Enzymes
Set type: metabolite
Association: protein-metabolite associations by manual literature curation
Measurement: association by literature curation

Genes (34):
APOE CEL LIPE LIPF CETP APOA5 CPT1B APOC3 MTTP LIPA CPT2 CES1 PNLIPRP2 APOA1 PNPLA3 DGAT1 DGAT2 CPT1A LPL CD36 APOA4 LIPG LIPC SLC27A1 PLB1
MOGAT2 PNLIP PNLIPRP1 MGLL P4HB PNPLA4 APOB MOGAT3 MOGAT1

Gene list: TG(18:4(6Z,9Z,12Z,15Z)/20:3n6/20:5(5Z,8Z,11Z,14Z,17Z))
Link: http://www.hmdb.ca/metabolites/HMDB55467
